Organism: Homo sapiens
Source: MSigDB 2026.2.Hs, GO biological process

Members (118):
NCK1, EIF2S1, HSF1, RACK1, RPAP2, CAV1, AGR2, CREB3, DNAJB12, HSPA1A, CREBRF, QRICH1, UBR4, HERPUD1, BCL2L11, ATF6B, DERL2, ATXN3, AKT1, AATF, DNAJC3, DERL1, TMBIM6, HDAC6, PARP6,
AMFR, PIAS2, EDEM3, BOK, TSLIG1, DAXX, TBL2, RNF126, MANF, PARP16, ERO1A, UBE2W, TMEM33, PACRG, BAK1, BAX, HSPD1, YOD1, CTH, CREB3L1, CUL3, PTPN1, AKIRIN2, AKT2, VCP,
ERN2, HERPUD2, MBTPS2, EIF2AK3, HSPA5, AKT3, NCK2, ATF4, PPP1R15A, STUB1, WFS1, FICD, ATF6, SERP1, NFE2L2, BHLHA15, BBC3, SELENOS, ERO1B, ABCA7, ASB11, TMTC4, UFL1, MBTPS1, BAG3,
OPTN, PIGBOS1, VAPB, ERN1, PARP8, ERLEC1, RNF7, XBP1, OS9, UBR5, RTCB, RHBDD1, SERP2, PPP1R15B, COPS5, ATAD3A, HSPB8, SIRT1, TMBIM4, RHBDD2, PRKN, EDEM2, SHISA5, UFD1, ABCB10,
PRNP, ERMP1, DDRGK1, DNAJC18, PIK3R1, DDIT3, TM7SF3, CREBZF, DAB2IP, DNAJC10, KLHL15, DNAJB9, DERL3, DNAJB14, ATF3, BFAR, CDK5RAP3, MIR199A1

Gene set: GOBP_CELLULAR_RESPONSE_TO_TOPOLOGICALLY_INCORRECT_PROTEIN
cellular response to topologically incorrect protein
Exact source: GO:0035967
